GO0048484 enteric nervous system development
Mus musculus, miEAA, miRWalk GO mature

microRNAs (7):
- mmu-miR-471-5p
- mmu-miR-1a-3p
- mmu-miR-181a-5p
- mmu-miR-17-5p
- mmu-miR-301b-3p
- mmu-miR-15a-5p
- mmu-miR-362-5p
